Organism: Caenorhabditis elegans
Source: Alliance of Genome Resources disease annotations
Evidence codes: IEA electronic annotation

Associated genes (1):
- mab-21 (Protein male abnormal 21): implicated via orthology, IEA based on MAB21L2 (Hsa)

Disease: syndromic microphthalmia 14
A syndromic microphthalmia characterized by microphthalmia with coloboma or clinical anophthalmia, with or without rhizomelic skeletal dysplasia that has material basis in heterozygous or homozygous mutation in the MAB21L2 gene on chromosome 4q31.3.
Identifier: DOID:0111802
Synonyms: colobomatous microphthalmia-rhizomelic dysplasia syndrome; MAB21L2-RELATED CONDITION; MCOPS14; MCSKS; MICROPHTHALMIA/COLOBOMA AND SKELETAL DYSPLASIA SYNDROME; microphthalmia and/or coloboma with or without rhizomelic skeletal dysplasia
Parent terms: is a autosomal genetic disease; is a syndromic microphthalmia; is a coloboma
